GO term: negative regulation of synaptic transmission, dopaminergic
Species: Canis lupus familiaris
Database: Gene Ontology annotations
Description: Any process that stops, prevents, or reduces the frequency, rate or extent of dopaminergic synaptic transmission, the process of communication from a neuron to another neuron across a synapse using the neurotransmitter dopamine.
Identifier: GO:0032227
Synonyms: down regulation of synaptic transmission, dopaminergic; down-regulation of synaptic transmission, dopaminergic; downregulation of synaptic transmission, dopaminergic
Parent terms: is a regulation of synaptic transmission, dopaminergic; is a negative regulation of synaptic transmission
Regulates: negatively regulates synaptic transmission, dopaminergic
Aspect: biological process
Evidence codes: IBA biological aspect of ancestor

Genes annotated directly (1):
- PMCH (pro-melanin concentrating hormone): involved in, IBA
